# Nephroma

Organism: Homo sapiens
Source: Harmonizome dataset DISEASES Text-mining Gene-Disease Association Evidence Scores 2025
Set type: disease
Association: gene-disease associations from automated text-mining of biomedical literature
Measurement: association by text-mining

Genes (130):
- DICER1 (dicer 1, ribonuclease III)
- NTRK3 (neurotrophic receptor tyrosine kinase 3)
- ETV6 (ETS variant transcription factor 6)
- WT1 (WT1 transcription factor)
- MEST (mesoderm specific transcript)
- DROSHA (drosha ribonuclease III)
- CD99 (CD99 molecule (Xg blood group))
- NTRK1 (neurotrophic receptor tyrosine kinase 1)
- SMARCB1 (SWI/SNF related BAF chromatin remodeling complex subunit B1)
- CD99L2 (CD99 molecule like 2)
- AMACR (alpha-methylacyl-CoA racemase)
- MYOG (myogenin)
- NTRK2 (neurotrophic receptor tyrosine kinase 2)
- EWSR1 (EWS RNA binding protein 1)
- TPM3 (tropomyosin 3)
- BTBD1 (BTB domain containing 1)
- FOXL2 (forkhead box L2)
- MME (membrane metalloendopeptidase)
- KRT7 (keratin 7)
- TFE3 (transcription factor binding to IGHM enhancer 3)
- CCNB3 (cyclin B3)
- CD34 (CD34 molecule)
- PAX8 (paired box 8)
- SSX2 (SSX family member 2)
- PGR (progesterone receptor)
- TP53 (tumor protein p53)
- SSX1 (SSX family member 1)
- RET (ret proto-oncogene)
- ALK (ALK receptor tyrosine kinase)
- NF1 (neurofibromin 1)
- CALB2 (calbindin 2)
- CABLES1 (Cdk5 and Abl enzyme substrate 1)
- BRAF (B-Raf proto-oncogene, serine/threonine kinase)
- CALD1 (caldesmon 1)
- VGLL2 (vestigial like family member 2)
- NUTM2B (NUT family member 2B)
- TARBP2 (TARBP2 subunit of RISC loading complex)
- MYCN (MYCN proto-oncogene, bHLH transcription factor)
- EML4 (EMAP like 4)
- RABGAP1L (RAB GTPase activating protein 1 like)
- KIT (KIT proto-oncogene, receptor tyrosine kinase)
- PAX3 (paired box 3)
- CHTOP (chromatin target of PRMT1)
- MPRIP (myosin phosphatase Rho interacting protein)
- ESR1 (estrogen receptor 1)
- SS18 (SS18 subunit of BAF chromatin remodeling complex)
- MYOD1 (myogenic differentiation 1)
- LMNA (lamin A/C)
- CDC73 (cell division cycle 73)
- YWHAE (tyrosine 3-monooxygenase/tryptophan 5-monooxygenase activation protein epsilon)
- XPO5 (exportin 5)
- PRKAR1A (protein kinase cAMP-dependent type I regulatory subunit alpha)
- ROS1 (ROS proto-oncogene 1, receptor tyrosine kinase)
- REN (renin)
- DIS3L2 (DIS3 like 3'-5' exoribonuclease 2)
- NRAS (NRAS proto-oncogene, GTPase)
- IGF2 (insulin like growth factor 2)
- NCAM1 (neural cell adhesion molecule 1)
- BCAN (brevican)
- SYP (synaptophysin)
- GPR101 (G protein-coupled receptor 101)
- TLE1 (TLE family member 1, transcriptional corepressor)
- KRAS (KRas proto-oncogene, GTPase)
- AGBL4 (AGBL carboxypeptidase 4)
- PAX7 (paired box 7)
- AFP (alpha fetoprotein)
- ENO2 (enolase 2)
- NTF3 (neurotrophin 3)
- EGFR (epidermal growth factor receptor)
- PIK3CA (phosphatidylinositol-4,5-bisphosphate 3-kinase catalytic subunit alpha)
- AMER1 (APC membrane recruitment protein 1)
- SOS1 (SOS Ras/Rac guanine nucleotide exchange factor 1)
- NCOA2 (nuclear receptor coactivator 2)
- RBPMS (RNA binding protein, mRNA processing factor)
- STYX (serine/threonine/tyrosine interacting protein)
- PTEN (phosphatase and tensin homolog)
- WDR25 (WD repeat domain 25)
- KRT19 (keratin 19)
- SMARCA4 (SWI/SNF related BAF chromatin remodeling complex subunit ATPase 4)
- KIAA1549 (KIAA1549)
- RASGEF1A (RasGEF domain family member 1A)
- TFG (trafficking from ER to golgi regulator)
- CTNNB1 (catenin beta 1)
- PAX2 (paired box 2)
- HRAS (HRas proto-oncogene, GTPase)
- CREB3L2 (cAMP responsive element binding protein 3 like 2)
- MEN1 (menin 1)
- BCOR (BCL6 corepressor)
- FH (fumarate hydratase)
- STYXL1 (serine/threonine/tyrosine interacting like 1)
- STRN (striatin)
- SDHD (succinate dehydrogenase complex subunit D)
- COP1 (COP1 E3 ubiquitin ligase)
- ATRX (ATRX chromatin remodeler)
- AKT1 (AKT serine/threonine kinase 1)
- CCDC6 (coiled-coil domain containing 6)
- USP48 (ubiquitin specific peptidase 48)
- CRTC1 (CREB regulated transcription coactivator 1)
- PKN1 (protein kinase N1)
- B3GAT1 (beta-1,3-glucuronyltransferase 1)
- GATA3 (GATA binding protein 3)
- SSX2B (SSX family member 2B)
- PMS2 (PMS1 homolog 2, mismatch repair system component)
- FOXO1 (forkhead box O1)
- ERBB2 (erb-b2 receptor tyrosine kinase 2)
- PRAME (PRAME nuclear receptor transcriptional regulator)
- FUS (FUS DNA/RNA binding protein)
- AQP1 (aquaporin 1 (Colton blood group))
- CCND1 (cyclin D1)
- NAB2 (NGFI-A binding protein 2)
- USP8 (ubiquitin specific peptidase 8)
- SDHA (succinate dehydrogenase complex flavoprotein subunit A)
- NACC2 (NACC family member 2)
- QKI (QKI, KH domain containing RNA binding)
- TPR (translocated promoter region, nuclear basket protein)
- SATB2 (SATB homeobox 2)
- NFASC (neurofascin)
- DGCR8 (DGCR8 microprocessor complex subunit)
- CA9 (carbonic anhydrase 9)
- ETV1 (ETS variant transcription factor 1)
- SDHB (succinate dehydrogenase complex iron sulfur subunit B)
- PIK3CG (phosphatidylinositol-4,5-bisphosphate 3-kinase catalytic subunit gamma)
- BRCA2 (BRCA2 DNA repair associated)
- PLAG1 (PLAG1 zinc finger)
- SS18L1 (SS18L1 subunit of BAF chromatin remodeling complex)
- MLH1 (mutL homolog 1)
- ERLIN2 (ER lipid raft associated 2)
- NUTM1 (NUT midline carcinoma family member 1)
- MTOR (mechanistic target of rapamycin kinase)
- PDGFRA (platelet derived growth factor receptor alpha)
